gastrointestinal tract
Homo sapiens, TISSUES (Jensen lab), knowledge channel; confidence from 1 to 5

The gastrointestinal tract includes both stomach and intestine.

Identifier: BTO:0000511
Parent terms: part of alimentary canal
Child terms with annotated genes: intestine (1578); stomach (232); interstitial cell of Cajal (192)
Aspect: BrendaTissueOBO

Genes annotated directly: confidence 4, UniProtKB-RC (1925):
A1CF, A4GNT, A8K854_HUMAN, A8K9N1_HUMAN, AACS, AADAC, AASDH, AASDHPPT, ABCA9, ABCB6, ABCC10, ABCE1, ABCF2, ABHD17A, ABLIM3, ABT1, ACAD11, ACADL, ACADM, ACAT2, ACBD4, ACD, ACKR5, ACO2, ACOT4,
ACOT7, ACOX1, ACOX2, ACP1, ACSL4, ACSL5, ACTA2, ACTB, ACTG1, ACTG2, ACTL6B, ACTN1, ACTR1A, ACTR1B, ACTR3, ACTR3B, ACTR6, ACTR8, ACTRT3, ACVR2A, ACY3, ADAMDEC1, ADAMTS5, ADAP1, ADAT2,
ADCK5, ADCY10, ADGRF1, ADGRG5, ADGRL3, ADH1B, ADH6, ADH7, ADIPOR2, ADTRP, AEN, AFP, AFTPH, AGR2, AGRN, AGTRAP, AHCYL1, AHCYL2, AHI1, AHNAK2, AHSA2P, AHSG, AIDA, AK1, AK4,
AKAP1, AKAP7, AKAP9, AKNAD1, AKR1A1, AKR1B1, AKR1B10, AKR1E2, AKR7A2, AKR7A3, ALB, ALDH18A1, ALDH1A1, ALDH2, ALDH3A1, ALDOA, ALDOC, ALG13, ALPG, AMDHD1, AMIGO2, AMT, ANAPC1, ANG, ANGPT1,
ANGPT2, ANKEF1, ANKMY2, ANKRD10, ANKRD13C, ANKRD36C, ANKRD49, ANKRD50, ANKRD9, ANKZF1, ANPEP, ANXA10, ANXA2, ANXA9, AOC1, AOX1, AP1M2, AP3B1, AP3B2, AP3S2, APIP, APOA1, APOA4, APOB, APOBEC1,
APPL2, APTX, AQP10, AQP2, AQP8, ARB2A, ARFGEF3, ARHGAP29, ARHGAP32, ARHGAP9, ARHGDIA, ARHGEF10, ARHGEF10L, ARHGEF17, ARHGEF19, ARHGEF38, ARID1A, ARID5B, ARL14, ARL15, ARL3, ARL6IP1, ARMC1, ARMC7, ARMCX4,
ARPC2, ARSB, ARSD, ASAP3, ASB13, ASB2, ASB7, ASB8, ASCC2, ASIC5, ASMTL, ASPHD1, ASPN, ASS1, ATF7, ATF7IP, ATF7IP2, ATG16L1, ATG16L2, ATIC, ATL2, ATP10B, ATP11B, ATP2B1, ATP2C2,
ATP4B, ATP5F1A, ATP5F1B, ATP6V0D2, ATP6V1E1, ATP8B1, ATP8B2, ATP8B4, ATPSCKMT, ATRIP, ATXN7, AURKA, AZGP1, B3GALT5, B3GNT1, B3GNT3, B3GNT6, B4GALT4, BACE2, BAIAP2, BANK1, BARX2, BATF2, BCAP31, BCAS3,
BCHE, BCLAF3, BCO1, BCS1L, BEST2, BIN2, BIVM, BKGD, BLCAP, BLTP1, BLVRB, BMERB1, BMP4, BOD1L1, BOLA3, BORA, BPGM, BRAF, BRAT1, BRD3, BSPRY, BTBD10, BTBD2, BTG1, BTN2A1,
BTNL3, BTNL8, BTNL9, C11orf52, C14orf119, C16orf89, C17orf78, C19orf12, C1orf116, C1orf210, C1QTNF1, C1R, C2CD4A, C2orf42, C3orf52, C6orf89, C8G, C9IZ59_HUMAN, CA7, CA9, CAB39, CACHD1, CACNA1C, CACNB2, CACNB3,
CADM2, CADPS2, CALB2, CALCOCO2, CALM1, CALM2, CALM3, CALML4, CALR, CAMKK2, CAMKMT, CAPN13, CAPN9, CAPRIN1, CAPZA1, CAPZA2, CAPZB, CARD14, CARD6, CARF, CARMIL1, CASC3, CASD1, CASP5, CASZ1,
CAT, CBLB, CBLIF, CBR4, CBX1, CBX3, CBX4, CCDC22, CCDC80, CCDC88C, CCDC92, CCDC97, CCHCR1, CCKAR, CCKBR, CCL11, CCL7, CCM2L, CCNB1IP1, CCSAP, CCT2, CCT3, CCT5, CCT6A, CCT7,
CD109, CD151, CD164, CD177, CD300LF, CD320, CD58, CD59, CD79A, CD79B, CD82, CDC20, CDC23, CDC40, CDC42, CDC42EP4, CDCA4, CDCA7, CDCA8, CDHR3, CDK10, CDK18, CDK5RAP1, CDK5RAP3, CDKN2AIP,
CDX1, CDX2, CEACAM7, CENPN, CENPQ, CENPU, CENPW, CEP76, CEP89, CERS5, CERS6, CES2, CES3, CFAP410, CFB, CFD, CFL1, CGNL1, CHCHD1, CHCHD2, CHCHD4, CHCHD5, CHD8, CHGA, CHMP4C,
CHN1, CHN2, CHP2, CHPF, CHRNA7, CHST12, CHST15, CHST5, CIAO1, CIAO3, CIDEB, CIDEC, CIMAP1D, CISH, CKB, CKMT1A, CKMT1B, CLCA1, CLCA4, CLCN3, CLCNKA, CLDN2, CLDN7, CLDN8, CLEC18A,
CLEC18C, CLEC2B, CLEC7A, CLIC5, CLIC6, CLINT1, CLIP1, CLMN, CLPTM1L, CLTC, CLTRN, CLU, CMAS, CMPK1, CNDP2, CNN1, CNNM2, CNOT11, CNOT8, CNPPD1, CNPY3, CNRIP1, CNTD1, CNTLN, COASY,
COG4, COLGALT2, COPA, COQ10A, COQ6, COQ8A, CORO7, CORO7-PAM16, COTL1, CPE, CPPED1, CPS1, CRABP2, CRADD, CREB3L1, CREB3L3, CRIP1, CRISP3, CRMP1, CRYAA, CRYM, CSDC2, CSGALNACT2, CSNK1G2, CSTPP1,
CTBP2, CTDP1, CTNNA1, CTNNAL1, CTSC, CTSL, CTSO, CTSZ, CUX1, CWH43, CXCR3, CXCR4, CXXC1, CYB5D2, CYB5R1, CYBRD1, CYP27A1, CYP2B6, CYP2C18, CYP3A5, CYP4A11, CYP4F11, CYP4F12, CYP4F2, CYTL1,
CZIB, DAO, DAP3, DBR1, DCAF10, DCDC2, DCHS2, DDAH1, DDX19A, DDX19B, DDX21, DDX24, DDX51, DDX55, DEAF1, DEFA5, DEFA6, DEFB1, DENND1C, DENND3, DEPP1, DEPTOR, DGCR6L, DHDH, DHRS11,
DHRS3, DHRS4L2, DHRS9, DHRSX, DHX32, DHX35, DHX37, DHX58, DIABLO, DIDO1, DIO3, DISP1, DKFZP686D09174.1-001, DLX2, DMAP1, DMBT1, DMRT3, DNA2, DNAAF2, DNAJA3, DNAJB12, DNAJB2, DNAJB5, DNAJC10, DNAJC19,
DNASE1, DNHD1, DNMT3B, DNTTIP2, DOCK10, DOCK2, DOK3, DOK4, DPEP1, DPH2, DPP3, DPP4, DPP9, DPY19L4, DPYS, DPYSL2, DPYSL3, DPYSL5, DRC3, DROSHA, DST, DSTN, DUS1L, DUS2, DUSP3,
DUSP6, DVL2, DYNC1I2, E7EQL1_HUMAN, ECH1, ECHS1, EDC4, EDEM2, EDN2, EEF1A2, EEF1AKMT3, EEF2, EFCAB7, EFHC2, EFNA3, EGF, EGLN1, EGLN3, EI24, EIF3D, EIF3I, EIF3L, EIF4A3, EIF4E, EIF4EBP1,
EIF4ENIF1, EIF5A, ELAVL1, ELMO3, ELOC, ELP6, EMB, EMC3, ENDOV, ENO1, ENO2, EPN3, EPRS1, EPS8L3, ERAL1, ERBB3, ERC1, ERCC6L, ERF, ERLIN2, ERP29, ESAM, ESD, ESRP1, ESYT2,
ESYT3, ETFA, ETFDH, ETS2, ETV4, ETV7, EXOC3, EXOC3-AS1, EXOC3L1, EXOSC2, EZR, FA2H, FAAH2, FABP1, FABP2, FABP6, FABP7, FAH, FAM111A, FAM114A1, FAM131A, FAM13A, FAM151A, FAM161A, FAM222B,
FAM234A, FAM3A, FAM3C, FAM3D, FAM50A, FANCC, FAU, FBP2, FBXL12, FBXL19, FBXL20, FBXL5, FBXO22, FBXW5, FCGBP, FDX2, FEM1C, FERMT1, FGF19, FGFR1, FGFR4, FGL2, FH, FHIP1B, FHIT,
FHOD3, FIG4, FILIP1, FKBP8, FKBPL, FKTN, FLAD1, FLVCR1, FLVCR2, FMO1, FNTA, FOLH1, FOS, FOXA3, FOXF1, FOXI1, FOXO3, FOXRED2, FPGT, FRMD8, FSCN1, FSTL4, FTL, FTSJ3, FUBP1,
FUT3, FUT5, FUZ, GAA, GABARAPL1, GAL3ST2, GALE, GALNT11, GALNT12, GALNT14, GALNT9, GALR1, GANAB, GANC, GAPDH, GAPVD1, GAREM1, GAST, GATAD2A, GATD1, GATD3, GCHFR, GCNT3, GDA, GDAP2,
GDE1, GDI1, GDPD2, GDPD3, GEMIN6, GEMIN8, GFM1, GFM2, GGNBP2, GGT5, GGT6, GHDC, GHRL, GIMAP6, GIN1, GIPC2, GIPR, GJB2, GKN1, GKN2, GLB1, GLB1L2, GLDN, GLMP, GLO1,
GLP2R, GLRX2, GLUD1, GLUL, GNE, GNPNAT1, GOLGA4, GOLIM4, GON4L, GOSR2, GOT2, GPATCH4, GPBP1L1, GPD2, GPR107, GPRC5A, GPX3, GRAMD2B, GRB2, GREM1, GREM2, GRHPR, GRM8, GSDMA, GSDMB,
GSKIP, GSN, GSTM1, GSTM2, GSTP1, GTF2F1, GTF2H2C, GTF2IRD2B, GTF3C2, GTF3C6, GUCA2A, GUCA2B, GUF1, GUSB, H1-0, H2AC11, H2AC13, H2AC15, H2AC16, H2AC17, H2BC12, H2BC14, H3BN98_HUMAN, H3C1, H3C10,
H3C11, H3C12, H3C2, H3C3, H3C4, H3C6, H3C7, H3C8, HABP2, HACD3, HACD4, HADHB, HAUS6, HAUS7, HBG1, HBG2, HCK, HDAC11, HDAC7, HDAC8, HDHD3, HDX, HEATR6, HELQ, HEPH,
HERPUD2, HFE, HHLA2, HIBCH, HKDC1, HLA-DRB1, HLA-DRB5, HLX, HMBOX1, HMCN2, HMGB1, HMGN3, HMOX2, HNF1B, HNRNPA2B1, HNRNPA3, HNRNPC, HNRNPH1, HNRNPH3, HNRNPK, HNRNPL, HOOK3, HOXA9, HOXB5, HOXB6,
HOXB7, HOXD10, HOXD9, HPDL, HPGD, HPS3, HPSE, HRH2, HSD17B11, HSD17B2, HSD3B2, HSD3B7, HSDL2, HSP90AA1, HSP90AB1, HSPA4, HSPA5, HSPA8, HSPA9, HSPD1, HSPG2, HTR2B, HTR3A, HTR3B, HTR4,
IAH1, IARS1, ICA1, ICOSLG, IDH1, IDH2, IDH3A, IER2, IFI27L1, IFIT1, IGFBP4, IGFLR1, IL12RB1, IL15, IL17RE, IL32, IL37, ILF3, ILK, IMMT, IMPDH2, INA, INO80B, INPP1, INPP5B,
INSC, INSL5, INTS11, INTS12, IRF2BP1, ISG15, ISOC2, ITGA9, ITGB7, ITLN1, ITLN2, ITM2C, ITPA, ITPKB, J3KTN4_HUMAN, JCHAIN, JDP2, KANSL3, KATNBL1, KAZALD1, KCMF1, KCNJ13, KCNK15, KCTD5, KCTD9,
KDELR3, KERA, KHNYN, KIAA1191, KIAA1549, KIF16B, KIF20B, KIF21A, KIF24, KITLG, KLC3, KLC4, KLHL15, KLHL24, KLK6, KLKB1, KLRK1, KMT5B, KRT18, KRT20, KRT24, KRT8, KRTAP13-3, KRTCAP2, KYAT3,
L3MBTL2, LAMB1, LAMTOR5, LARP1B, LAT, LDHB, LEFTY1, LEO1, LGALS1, LGALS12, LGALS2, LGALS3BP, LGALS4, LGALS9, LGALS9B, LGALS9C, LIAT1, LIF, LIMA1, LIME1, LIPF, LIPH, LMLN, LMNA, LMNB1,
LMO2, LNPK, LNX2, LONRF3, LPCAT4, LPP, LPXN, LRG1, LRRC19, LRRC49, LRRCC1, LRRFIP2, LSAMP, LSG1, LSR, LTB, LTBP3, LUM, LYG1, LYPLA2, LYRM1, LYZ, LZIC, MAFF, MAGI3,
MAIP1, MAMDC2, MANF, MAP1B, MAP2, MAP3K10, MAP3K9, MAPKAP1, MAPKAPK3, MARCHF1, MARS1, MARS2, MBLAC2, MBTD1, MDH1, MDM2, MDM4, MDP1, ME3, MECP2, MED1, MED18, MED4, MELK, MEP1A,
MEP1B, MEPCE, METAP2, METTL18, METTL25, MFF, MFN1, MFSD1, MFSD11, MFSD6, MGA, MGAM, MGME1, MICAL1, MICAL2, MICALL2, MIOX, MISP, MLLT6, MLNR, MLX, MMP7, MOB2, MOCS1, MOCS2,
MOGAT2, MORF4L1, MPPED2, MPST, MPZL3, MRAP2, MREG, MRM1, MRPL11, MRPL34, MRPL35, MRPL38, MRPS11, MRPS12, MRPS7, MS4A10, MS4A12, MSMO1, MSTN, MT1M, MT1X, MTAP, MTARC2, MTERF1, MTERF4,
MTG2, MTHFD2, MTIF3, MTMR8, MTRFR, MTTP, MUC12, MUC13, MUC17, MUC2, MUC20, MUC3A, MUC4, MUC5AC, MUC6, MYCT1, MYH11, MYH14, MYL6, MYLK, MYO15B, MYO1A, MYO5B, MYO9B, MYOM3,
N4BP2L2, NAA16, NAA35, NAA50, NAALADL1, NAALADL2, NABP1, NAGK, NAGPA, NAGS, NARS1, NBL1, NBN, NCBP3, NCKAP1L, NDE1, NDFIP1, NDRG2, NDUFA9, NDUFS1, NDUFS3, NECAP2, NEK3, NELL2, NEMF,
NEUROG3, NFIB, NIPA2, NIPSNAP1, NIPSNAP2, NKAIN3, NKAP, NKX2-3, NLGN1, NLRP3, NLRX1, NME1, NME4, NMNAT3, NMRK1, NMUR2, NOB1, NOP14, NOP16, NOP2, NOSTRIN, NOX1, NOXA1, NOXO1, NPHS2,
NPRL2, NPTN, NQO1, NR1H4, NR1I3, NR2C1, NRF1, NRG1, NRIP2, NRXN3, NSMF, NSUN3, NSUN4, NTN4, NTRK1, NUCKS1, NUDT13, NUFIP1, NUP160, NUP37, NUP62CL, NUP85, NXPE1, NXPE2, NXPE4,
OAS1, ODAPH, OGFOD2, OGG1, OGT, OLFM4, OLFML3, ORMDL3, OSBPL2, OSBPL5, OSMR, OTUB1, OTUD5, OVCA2, OXCT1, P3H1, P4HA3, P4HB, P4HTM, PA2G4, PAFAH1B1, PAFAH1B2, PAG1, PAMR1, PAPSS2,
PAQR5, PAQR7, PARD3B, PARK7, PARP12, PARP8, PARVB, PATZ1, PAX4, PCBP1, PCDH18, PCGF2, PCMT1, PCNP, PCNX1, PCNX2, PDCD6, PDCD7, PDE10A, PDE9A, PDIA3, PDSS1, PDXP, PEBP1, PECR,
PEX11A, PEX26, PEX6, PFDN1, PFN1, PGA3, PGA4, PGA5, PGAM1, PGAP3, PGC, PGGHG, PGK1, PGLS, PGM2, PGPEP1, PHB1, PHETA2, PHF10, PHF20L1, PHF23, PHF5A, PHKA2, PHOSPHO1, PHYKPL,
PICK1, PID1, PIF1, PIGG, PIGO, PIGR, PIM3, PIMREG, PITPNA, PITPNM1, PKM, PKNOX2, PKP3, PLA2G15, PLA2G2A, PLA2G4F, PLA2G5, PLAAT3, PLAGL1, PLBD1, PLCD3, PLD3, PLEKHA1, PLEKHA3, PLEKHA5,
PLEKHB1, PLEKHB2, PLIN3, PLK1, PLK2, PLOD3, PLS1, PLSCR1, PLSCR4, PMF1, PMPCA, PMS2, PNPLA6, PNPLA7, PODN, PODNL1, POF1B, POGZ, POLR1A, POLR1D, POLR2J, POPDC2, POT1, POU2AF1, POU2AF3,
POU2F3, PPA1, PPHLN1, PPIA, PPIE, PPIL4, PPM1A, PPM1B, PPP1R12A, PPP1R14D, PPP1R15B, PPP1R1B, PPP1R21, PPP1R26, PPP1R37, PPP1R9A, PPP2R1A, PPP2R5D, PPP4R3A, PQBP1, PRDM10, PRDX1, PRDX2, PRDX3, PRDX4,
PRDX6, PRICKLE3, PRICKLE4, PRKAA1, PRKCZ, PROC, PROM1, PRPF4, PRPF40B, PRPF6, PRPS1, PRR15, PRR5, PRRC2C, PRSS1, PRSS8, PSEN2, PSG3, PSKH1, PSMA1, PSMA2, PSMA7, PSMB10, PSMB2, PSMB3,
PSMB6, PSMC2, PSMC3, PSMD14, PSME3IP1, PSTK, PTCD3, PTGDR, PTGER3, PTPN12, PTPN3, PTPN4, PTPRB, PTPRJ, PTPRR, PTTG1IP, PUDP, PUS7L, PYCARD, PYY, Q86TU3_HUMAN, QPCTL, RAB11FIP1, RAB17, RAB1A,
RAB22A, RAB25, RAB3IL1, RAC1, RACK1, RAD17, RALGPS1, RAN, RANBP3, RARG, RASAL3, RASSF6, RASSF9, RBKS, RBM15B, RBM28, RBP2, RBP5, REC8, RECQL5, REG3A, REG4, REL, RELA, RELT,
REN, RERGL, RETNLB, RETREG1, RETSAT, REXO1, RGN, RGS14, RHEBL1, RHOA, RHOF, RHOJ, RIMS1, RIPOR1, RNASE2, RNASE3, RNASET2, RNF111, RNF121, RNF166, RNF167, RNF185, RNF186, RNF19A, RNF20,
RNF32, RNF38, RNH1, ROBO4, RORC, RP1L1, RPL15, RPL18, RPL21, RPL24, RPL26, RPL27A, RPL28, RPL3, RPL35A, RPL37, RPL39, RPL5, RPLP0, RPS10, RPS19, RPS2, RPS21, RPS29, RPS5,
RPS6, RPS6KA1, RPSA, RRP1, RRP7A, RSAD1, RSL1D1, RSRC2, RUVBL1, RUVBL2, SAE1, SAMD9, SART1, SBF2, SCAP, SCAPER, SCEL, SCFD2, SCN5A, SCNN1A, SDC4, SDCBP, SDHA, SEC11A, SELENBP1,
SEMA4A, SEMA4B, SEMA4D, SENP1, SEPTIN1, SEPTIN11, SEPTIN2, SEPTIN5, SERBP1, SERF2, SERPINA1, SERPINA4, SERPINB1, SERPINB5, SERPINB6, SETD2, SETDB2, SGIP1, SGK2, SGO2, SH3BP5L, SH3D19, SH3RF2, SHQ1, SHROOM3,
SI, SIAH1, SIDT1, SIGIRR, SIRT7, SLC10A2, SLC12A2, SLC12A8, SLC13A1, SLC14A1, SLC15A1, SLC16A1, SLC16A9, SLC17A4, SLC17A5, SLC19A1, SLC19A2, SLC22A11, SLC22A12, SLC22A2, SLC22A23, SLC22A4, SLC22A6, SLC22A7, SLC23A1,
SLC23A3, SLC25A16, SLC25A34, SLC25A39, SLC25A40, SLC26A3, SLC26A6, SLC27A2, SLC28A1, SLC28A2, SLC28A3, SLC29A1, SLC29A3, SLC2A3, SLC2A4, SLC2A5, SLC30A5, SLC30A9, SLC34A2, SLC35A2, SLC35B2, SLC35B3, SLC35D2, SLC35F2, SLC35H1,
SLC36A1, SLC38A12, SLC38A6, SLC39A14, SLC39A3, SLC39A5, SLC39A9, SLC41A3, SLC44A2, SLC44A3, SLC47A1, SLC47A2, SLC51A, SLC5A10, SLC5A12, SLC5A4, SLC5A6, SLC5A9, SLC61A1, SLC66A1, SLC66A3, SLC6A18, SLC6A7, SLC71A1, SLC7A2,
SLC9A2, SLC9A3, SLC9A4, SLC9A8, SLFN13, SLITRK6, SLPI, SLTM, SLU7, SMAGP, SMAP1, SMAP2, SMARCC2, SMARCD2, SMC6, SMCO4, SMG8, SMIM3, SMPDL3B, SMR3B, SMS, SMTN, SMUG1, SMYD2, SMYD3,
SNAP47, SNCG, SNRNP25, SNRPF, SNTA1, SNX16, SNX2, SNX3, SNX33, SNX7, SOAT2, SOD1, SOD2, SOD3, SOX10, SP1, SP110, SPAG16, SPATA20, SPATA7, SPCS3, SPDEF, SPDL1, SPG11, SPG7,
SPIB, SPINT1, SPINT2, SPMIP4, SPON2, SPRING1, SPRTN, SQLE, SRI, SRPRB, SRSF5, SRSF6, SRSF9, SS18L1, ST13, ST6GALNAC6, ST7, ST7L, ST8SIA1, STAP2, STARD3, STARD3NL, STARD5, STC1, STEAP3,
STEAP4, STIP1, STK16, STK17A, STK33, STMN1, STN1, STOML1, STRAP, STT3A, STUB1, STX12, STX3, STXBP6, SUGP2, SULF2, SULT1A1, SULT1C2, SUMF1, SUMF2, SUPT3H, SURF1, SUSD2, SVEP1, SYBU,
SYNCRIP, SYNGR2, TAC1, TACR2, TADA2B, TADA3, TAF1B, TAF2, TAGLN3, TAOK3, TARDBP, TASP1, TBC1D23, TBC1D2B, TBC1D9B, TBCD, TCEA3, TCEAL3, TCEANC, TCF19, TCF7L2, TCP1, TCTN1, TDG, TDP2,
TEFM, TENT4B, TENT5A, TERF2IP, TET3, TF, TFB2M, TFF1, TFF2, TFF3, TGFA, TGFB1, THAP1, THEMIS, THNSL2, THOC5, THOC7, THUMPD2, TIGD6, TIMM50, TINAGL1, TIPE2, TJP3, TLCD3A, TLE1,
TM2D3, TM4SF20, TM4SF4, TM9SF2, TMBIM1, TMC7, TMCO4, TMED10, TMEFF2, TMEM106B, TMEM107, TMEM125, TMEM134, TMEM139, TMEM143, TMEM161A, TMEM163, TMEM183A, TMEM184A, TMEM184C, TMEM185B, TMEM187, TMEM200A, TMEM205, TMEM214,
TMEM223, TMEM248, TMEM252, TMEM260, TMEM267, TMEM35A, TMEM39A, TMEM39B, TMEM45B, TMEM54, TMEM61, TMEM68, TMEM80, TMEM86A, TMIGD1, TMOD2, TMOD3, TMPRSS15, TMPRSS4, TMTC3, TMX1, TMX3, TNFAIP8, TNFRSF10B, TNFRSF21,
TNIP1, TNPO3, TNRC6A, TNS2, TOMM40, TOR3A, TOR4A, TP53, TP53I13, TP53I3, TP53RK, TP73, TPD52, TPI1, TPK1, TPM1, TPM2, TPM4, TPST2, TRABD2A, TRAF1, TRAF2, TRAF3IP2, TRAPPC11, TRAPPC3,
TRAPPC5, TRIM8, TRIOBP, TRIP10, TRIT1, TRMO, TRMT1, TRMT2A, TRMT2B, TRNAU1AP, TRPM6, TRPM7, TRPV4, TRPV5, TSC22D1, TSC22D3, TSEN15, TSEN2, TSKU, TSPAN1, TSPAN13, TSPAN3, TSPAN33, TSPAN8, TTC3,
TTC38, TTI2, TTR, TUBA1A, TUBA1B, TUBA1C, TUBB2A, TUBB2B, TUBB3, TUBD1, TUFM, TUT1, TXN, TXNDC12, TXNDC15, TXNL1, TYW1, TYW2, UBA1, UBAP1, UBE2D2, UBE2E1, UBE2N, UBE2S, UBLCP1,
UBQLN4, UBXN1, UBXN11, UCHL1, UCK1, UFM1, UGT1A10, UGT1A8, UGT3A1, UNC45A, UNC5CL, UPP1, UQCRC1, UQCRC2, URGCP, URM1, USH1C, USP22, USP34, USP38, USP47, USP48, UTP6, UVSSA, VDAC1,
VDAC2, VIL1, VIM, VIPR1, VIRMA, VPS16, VPS26A, VPS33A, VPS35, VPS45, VPS52, VPS8, VRK2, VSIG1, VSIG10, VSIG2, VTA1, WBP1L, WDFY3, WDR1, WDR13, WDR33, WDR44, WDR48, WDR55,
WDR77, WDR83OS, WFDC1, WFDC2, WNT11, WSB1, WSCD1, XDH, XPNPEP2, XRN1, XRN2, YIF1B, YIPF4, YRDC, YTHDF1, YWHAE, YWHAG, YWHAZ, YY1AP1, ZBTB20, ZC4H2, ZCCHC10, ZCCHC7, ZCCHC8, ZDHHC14,
ZDHHC2, ZDHHC3, ZDHHC7, ZFAND1, ZFP2, ZFP64, ZFR, ZG16, ZNF195, ZNF212, ZNF217, ZNF22, ZNF248, ZNF250, ZNF280C, ZNF280D, ZNF3, ZNF33B, ZNF385B, ZNF394, ZNF438, ZNF483, ZNF496, ZNF507, ZNF513,
ZNF524, ZNF529, ZNF552, ZNF555, ZNF561, ZNF562, ZNF564, ZNF573, ZNF576, ZNF579, ZNF586, ZNF616, ZNF641, ZNF644, ZNF655, ZNF781, ZNF816, ZNF821, ZNF830, ZRSR2P1, ZSCAN9, ZSWIM1, ZUP1, ZWINT, ZZZ3
